Organism: Homo sapiens
Source: Harmonizome dataset TargetScan Predicted Nonconserved microRNA Targets
Set type: microRNA
Association: target gene-microRNA associations predicted using nonconserved miRNA seed sequences
Measurement: association by computational motif search

Genes (443):
KRTAP4-6, PAFAH1B2, AGPAT5, SLC15A4, CSF2RA, ZNF564, USP44, ANGPTL7, ANXA3, CACNA2D3, B3GNT6, ANXA7, KLF8, AGAP1, ZKSCAN7, CPOX, TFDP2, GALT, MYO6, PACRG, RFLNB, FTSJ1, TADA3, LINC02915, EXOC2,
KBTBD8, PCDHB10, CAPZA1, TMEM18, VSIG4, TCEAL9, TCF7, HMMR, BLTP3B, LCOR, CACUL1, IGFL2, TRIM5, ERICH3, RSL24D1, RADIL, GBP5, ZNF778, ACACB, TRIM10, SUSD4, UBXN4, GDPD4, PCGF6, TBC1D12,
NUTM2D, PECR, WDFY3, WIPF2, SOBP, SLC11A2, RSPH10B, FBXO34, KCNH7, FRMPD2, RSPH10B2, RAB40B, SERPINB13, GABRG2, ANGPTL8, PALM2AKAP2, TCN2, RASGRP1, MGAM, PPIA, SMIM13, WWC1, SHE, RBM19, CXCL9,
ZNF746, YARS1, ZNF202, KCNJ8, RALGAPA1, HK2, IER3, C1orf115, EXOC4, CHODL, INO80, PDCD6IP, C10orf53, H2BW1, SLC25A30, DLX6, TRIM35, KCND3, VSTM2B, LRP11, PEBP1, MCM4, PDZD4, SLC24A4, SMPD4,
PDPR, PTGES2, SMARCB1, RBM39, ZFYVE28, CDCP2, GEMIN4, SP3, RSAD1, PELI1, RHBDD1, HOXD8, VPS26A, RIPPLY1, RNF166, CEP97, AIG1, LRIT3, TBX4, RCHY1, ZNF581, RCOR1, PEX10, SP4, ZNF93,
SLC9A5, ZNF595, ENOX1, IGF2R, UBE3C, SPTBN1, TYSND1, RB1, SELL, DENND2C, SEPTIN10, ST3GAL1, GLUL, TAC4, CFAP69, ABHD14B, MED26, TKT, SERPINB8, CEP120, OSBPL7, FH, RALGPS1, TOR3A, MELTF,
SDF4, CASKIN2, IFI27, LIAT1, TRAIP, KRTAP4-9, ALDH1A1, CNGA3, PPP4R4, TPP1, SURF4, TMEM214, CAND2, CFAP95, CDCA5, PLD6, HROB, MAPK1, MOB3A, FNDC9, ADCYAP1R1, HAPLN4, RORC, PARD6G, UGDH,
CTF1, THOC2, TMEM40, CEP85, FOXL2NB, RFTN2, RPA1, GLB1L2, GK, ADH6, CDC16, ADAT1, SH3GL2, NWD2, SENP7, INPP5K, TRIL, CACNG4, C21orf91, GREM2, PPIL1, GFOD1, ZNF217, ZNF577, ADH7,
SAP30BP, STIL, BCL2, PIK3R4, CNTD1, LYPD6B, HPCA, ZNF670, BMPR1B, ZKSCAN3, JAG1, NPC1, FARP2, CYP11B1, JPH1, FNDC8, SLC25A53, SMDT1, UXS1, IGSF5, PRH2, ERP27, SPEG, CLCN6, SMYD2,
ZC3H14, PAPLN, CYP11B2, UBASH3B, FASTKD2, FCGR3A, DUSP4, FIGNL1, CD244, HGSNAT, CASP14, EMC4, SULT2A1, SLC30A5, TMCO1, PPIL4, FMNL3, CYP8B1, KCNJ1, CDC40, TMEM242, ITCH, FKBP4, ZBTB47, RNF169,
RPL34, PTGER3, MRPL57, EMID1, SARS1, SRP19, RAF1, LARP4, MAU2, MMRN2, MRPS11, LIMS1, RAD51B, REXO2, ISX, TMED5, DNAL4, WFDC6, SMCHD1, NCCRP1, ZNF470, FAM91A1, GSR, NCBP3, RASL12,
SSX7, CDK9, MTMR7, ELOVL6, BRINP2, DDX17, ARL15, C2orf69, NOS1, SUFU, KCNC1, PIK3R3, TAF8, GOLGA7B, UVSSA, CD3E, COQ5, TMEM97, HPGD, ITPRIPL2, FAM110B, CLEC16A, GPCPD1, USP49, FAM156B,
ANGPTL2, SH3YL1, TAFA1, KLHL22, FAM156A, SMC6, SELP, ZDHHC15, PRKCB, CDX1, USP24, HPS5, TMIE, SSX4B, MINDY1, ZBED10P, CFAP90, MYOM2, RGL1, RAB29, TECPR1, BCLAF3, PEX11B, PARG, FCGR3B,
ENOX2, SIAH3, SLC37A2, GARRE1, DHX37, KLHL25, KRT25, FKBP1A, SSX1, SSX3, SSX4, CCDC141, MEF2C, XYLB, KCTD7, DISC1, BBX, DISP2, DLG1, GLMP, HLA-C, MMD, TBC1D25, CNGB1, KCNA4,
SLITRK2, NSD2, FSD1L, FBXO48, HRCT1, PKIG, CYS1, PAFAH2, MIEF2, DYNC2LI1, PCYOX1L, GP2, OCRL, CTNNBIP1, SLC17A5, CDK17, PRDM2, SKIDA1, GJB5, ZNF619, BTN1A1, PSAPL1, HMGCL, CALCB, KATNAL2,
DSC2, FSCN1, USB1, RCOR3, GATA4, HNRNPK, H4C5, TBC1D5, TLX2, APTX, OPN1MW, HLA-B, FAM149A, STMN1, FKBP9, CCDC137, AKAIN1, TUBGCP4, RPTN, OSGIN2, PDE12, PSME4, DPEP1, SH2D3C, TLN2,
AK1, NRXN3, PITPNA, CCDC93, HMGB1, DCAF10, UACA, GABARAPL1, IQSEC1, LIX1, SHISAL1, PURB, DCAF8L1, POFUT1, GLYCTK, RPS10-NUDT3, HOXC11, LMO3, ZNF318, SPIN3, GRIP2, CAMKK1, SLC7A2, POTEM, GLI3,
TSHZ1, PLEKHG6, RABIF, UBE3B, TMPRSS11B, SSC4D, BCKDHA, AMFR, RFXAP, CTSE, ABITRAM, NUDT3, STMP1, GDA, MAGI3, PNRC1, SLC35B4, TMEM141

Set: hsa-miR-4708-5p
Link: http://www.targetscan.org/cgi-bin/targetscan/vert_70/targetscan.cgi?mirg=hsa-miR-4708-5p
